Transcription factor: NOBOX (NOBOX oogenesis homeobox)
Species: Homo sapiens
Database: ChEA3 tissue library, circulatory
Content: genes co-expressed with the factor in samples of this tissue

Co-expressed genes (300):
TAS2R38, CTC-457E21.10, RP11-536C10.17, NDUFB10P2, RESP18, VN1R35P, AC108032.1, RPS27P26, AC006539.6, CTD-2267D19.7, FTLP12, CH507-42P11.1, NYX, CTD-2320J21.1, APOOP4, MRPL48P1, GAPDHP49, BHLHA9, TRIM43B, CHAT, CTC-260E6.12, AC114812.5, AC079780.3, NTMT2, RP5-875O13.7,
CTD-2561J22.3, PAGE2B, DUX4L28, MYL6P4, FAM47C, RP11-326I11.1, AC090958.1, RPSAP65, RP11-282M24.1, AC016292.3, DNAJC8P1, RP11-9M16.3, NF1P12, CH17-53B9.4, SPMAP2, OFD1P15Y, THAP5P1, OR2W6P, RP11-121C6.4, HERC2P7, RNF225, RP11-713C19.1, NMD3P1, ACY3, GABRD,
CTD-2611O12.6, GCM2, GGTLC3, CTD-2210A23.1, AC004129.7, CFAP47, OR7E4P, AC138645.1, IL22RA1, LA16C-60H5.7, COX5BP7, GTF3AP5, RP13-644M16.5, AC007559.1, TUBB8P7, EIF4BP4, RP11-10F11.2, RP11-40F6.1, LRIT2, RP13-644M16.1, RP5-862P8.3, FSHR, CTB-147N14.4, RANP3, RBAK-RBAKDN,
CTAGE15, PRDM13, RP11-109N23.6, RP11-219I21.1, KRT8P7, PRAC2, DMRT3, PRSS46P, MPC1L, AC008074.5, MKRN6P, RPL31P56, RP4-791K14.2, ALG1L9P, RP11-670N15.2, RPS23P5, AC013467.1, AIMP1P2, RP13-492C18.2, RP11-403F21.4, OR7E129P, ZIC2, RP11-303G3.6, RS1, AC073310.4,
KCNH8, CTAGE4, TRBV20OR9-2, SYS1-DBNDD2, TEX14BP, PAX2, MCIDAS, ALG1L7P, H2AB1, RAG2, EIF4BP1, RP11-9E13.4, RBM11, KRTAP2-4, AGGF1P1, AP000721.4, KIAA0319, SCGB2B3P, AC013444.1, CCDC116, SOWAHA, FOXP3, KAAG1, CNTF, PCNPP1,
RP1-223D17.1, UNGP3, CAPSL, AQP8, AC114812.10, KRTAP5-4, DFFBP1, C22orf42, ATP5MC1P4, SCRT1, AC073464.4, RAB19, GJB7, NEUROG2, RHOV, TRIP13, RP11-158I3.1, A3GALT2, CDHR2, CD24P4, POU5F1P6, SKOR1, RP11-788A1.1, KRTDAP, MT1DP,
NSUN2, LINC00431, RP11-3K24.1, TP73, DQX1, RP1-228P16.1, EPO, IFNLR1, PHF21B, RP11-402G3.5, CYP4F29P, UBE2FP1, TERT, HMGB3P24, RP13-210D15.9, CFL1P5, MTND5P7, DNAI1, TEX21P, RP11-22B23.1, GPRC5D, SLC48A1, GNG13, SEPTIN14P12, RP11-815J4.5,
SNRPCP6, ZBED10P, E2F2, RP4-800M22.1, WDR82P1, LA16C-360H6.2, RP11-744D14.1, TBC1D3P1, RPL18AP2, PRR5-ARHGAP8, RP11-369G6.2, NCAPG2, RP3-432I18.1, USP43, RECQL4, SPMIP10, SSX3, RP3-426I6.2, PRKAG2, RP11-90D4.4, BRD9, POLR2CP1, WDR62, CDC42BPG, RAPGEF3,
RP11-34H11.6, ABCC6P2, PPP6R2P1, FANCA, PLS1, E2F1, RP3-461F17.1, CENPH, RP1-85D24.3, PCNA, ZNF727, PKP3, CTSV, CH17-124M20.1, HENMT1, CCNE1, DDX11, CDCA8, ZNF37CP, LRRN4, NELFCD, NRG2, DDX12P, PKMYT1, AC020550.7,
BRIX1, GNRH2, RP11-731D1.3, ATOH7, TONSL, AC007562.1, UGT2B7, EBLN1, HNF1B, RP13-685P2.7, DROSHA, CDCA5, AC024937.2, RP11-350O14.18, DKC1, CEACAM3, B4GALNT1, HESX1, RUMY2, GRIN2C, TRAIP, SPINT2, LRGUK, FECH, DDX27,
LHX1, P2RX2, CLPTM1L, COX6A1P2, CSPG5, MYBL2, ENDOU, KIF2C, SHISA8, RP11-681L4.2, STRADBP1, BTF3P8, KCNK7, H4C10P, GPRIN1, OR2B6, HMSD, CCDC34, RIPK4, CDT1, RP11-347C12.12, LARGE2, SYNGR4, ORC1, LY6K,
TBC1D3H, POU1F1, GALR2, XXBAC-BPG32J3.20, RP11-392E22.5, RP11-655M14.14, FGFBP1, GNL2, NOP56, RPS26P47, AC243734.1, TTC9B, NETO1, CATSPERQ, RP11-338C15.2, DLX1, CDC20, FBXL16, CLDN9, KLHL14, CTD-2503O16.3, RPL23AP92, LSR, GPR3, TUBB7P
